# RFX4 (regulatory factor X4)

Organism: Homo sapiens
Source: ChEA3 tissue library, lymphatic
Content: genes co-expressed with the factor in samples of this tissue

Co-expressed genes (300):
AC005779.2, RP5-937E21.8, RP11-402G3.5, H2BC1, RNASE11, RP11-128B16.5, GS1-259H13.13, DEFB109D, TUBA3C, RP1-172N19.1, TRGV1, TSSK1B, PFN1P4, AC009120.3, VPS11, CTD-2547E10.6, SUGT1P1, DEFB109B, HSFY2, CD99P1, ARMH4, RP11-303G3.6, RP11-141C7.2, ZNF518A, RP11-111F5.5,
RP1-302G2.5, HCG22, CTD-2313N18.7, TRIM26BP, BMS1P7, SMURF2P1, PARGP1, RP11-382B18.5, RP11-343C2.9, MIPEPP3, RP11-6B6.3, TRPC5OS, RP11-505K9.4, PGBD4P3, ENPP7P1, RP11-123K3.4, RP11-402G3.3, BMS1P4, TPTE, CATSPERZ, CST13P, CXorf51B, NBPF1, PDZK1P1, RP11-795F19.5,
DCP1A, RPL23AP53, RP3-465N24.5, ANKRD18CP, RP11-84A14.6, RP11-392E22.5, SMIM2, FAM238A, LA16C-306E5.2, ZBTB45P1, OR7E47P, RP11-574E24.3, AC007875.2, RP13-33H18.1, FIGNL2, C16orf82, WASHC2EP, MRPL35P3, CTD-2666L21.1, CASP8AP2, RP11-73B2.6, AC096579.13, STRIP1, CCDC179, GPR79P,
CSPG4P11, RNY4P13, HCG27, RP11-322N21.2, CEP164P1, ERICH6, ALG1L2, SPNS1, CDIPTOSP, RP11-407P15.1, XX-FW81066F1.2, ADAM7, WASHC2FP, TUBA3E, RP4-614O4.11, GNRHR, RP11-885B4.2, MRPS31P4, HMGB3P20, FER1L5, FUT4, AC004381.8, RP3-511B24.5, BMS1P3, ANKRD20A5P,
NUPR2, ZFP90, RP11-249L12.1, RP11-27I1.4, PFN1P3, NOL12, WEE2, ATE1OSP, ALX3, PPP1R2B, SERGEF, BMS1P2, RIOX1, PPP1R2, CFAP99, RP11-369J21.13, NBPF5P, AF011889.5, PFN1P8, RP11-756A22.7, RP11-453E17.3, POLR1HASP, RP11-206L10.8, AC010547.9, CSNK1G1,
AC016582.2, RP11-475I24.9, NR2E3, RP11-262H14.11, POLDIP2, PSPC1P1, TDH, CCDC150P1, RPS21P4, AC068279.3, AC092835.2, ZNF550, RP11-23J9.6, ESRRAP2, SUGT1P3, OR7E126P, GLUD1P2, E2F4, RP11-343C2.7, MRPS31P5, GAPDHS, AC093642.5, RP11-15H20.8, SRP54-AS1, CSPG4P10,
CH17-478G19.2, RP1-37E16.12, AC007228.8, NKAPP1, GFOD3P, RP11-43F13.1, LRRC37BP1, SCAMP1, GCSHP3, PAIP2, TRGV2, RP11-763B22.3, PPP1R2P1, PDXDC2P, ZNF705EP, THTPA, RP11-1223D19.1, LRRC7, PRIM2, CCDC180, SLC71A3P, CCDC196, BBOF1, RP11-508N22.9, RP1-283E3.4,
RP11-295P9.13, PARG, RP11-346J10.2, TEX21P, CTB-161M19.2, SSUH2, ANOS2P, LINC00674, GOLGA8M, ULK4P2, ZNF512, CAPN3, TTC36, RP11-495P10.10, ZC3H10, ZNF718, AC213203.1, ABHD16A, CSPG4P5, PGAM2, RPL23AP87, FAM236A, EIF4ENIF1, RP11-690I21.3, RASA4DP,
RP11-6L6.2, MRPL46, UBE2Q2P1, RP11-50E11.2, PKD1L3, AC130709.1, SPDYE18, PRM2, R3HDM2, LINC00680, KIZ, CT83, RP3-461F17.3, RP11-23J9.7, MDP1, LRRC77P, TMEM265, INHCAP, GS1-600G8.4, XXBAC-BPG32J3.20, CHMP4A, CCDC192, INCA1, BMS1, OR5BK1P,
KCNJ13, RP11-458D21.5, POM121L9P, PLA2G15, FADD, RPL7P42, RBBP4P2, AC092651.1, ATG101, AC010980.2, PDPK2P, VMA12, PFN1P6, DCAF8L2, RP13-726E6.2, ZNF154, PDPR, LIAT1, FGF11, RP11-192I24.1, RP11-141C7.5, CCDC197, ST3GAL1P1, KIF27, IFT70B,
RP11-55J15.2, GLUD1P6, TPTE2P2, JRK, RP11-643G16.4, CCDC200, PDXDC1, TMEM191A, PDPK1, RP11-104G3.2, PCBP2, RP11-69A21.2, ADRB3, SYNJ2BP-COX16, DNAAF4, MATN1, RP11-697N18.3, CH17-270A2.2, AC008132.13, ERVK3-1, ADAM20P1, TRIM17, RP4-533D7.3, EMG1, RP11-1223D19.2,
BRD3OS, ZNF629, OR2C3, SPEM1, TSGA10IP, SDHAP1, PIGBOS1, RP11-108M9.5, C6orf47, STPG4, RP11-106M3.2, TRGV3, RPL23AP34, NBDY, AGAP5, SULT1A2, NKX6-2, IDSP1, BEND3P1, RP11-113D6.10, AC000095.12, ACYP2, NEURL4, TMEM191C, EEF1DP2
